Organism: Homo sapiens
Source: MSigDB C2, Enrichment Map gene sets

Genes (4):
CRY2, CRY1, PER1, hCG_2014051

Pathway: BIOCARTA_CIRCADIAN_PATHWAY
